# slp

Organism: Homo sapiens
Source: Harmonizome dataset GeneRIF Biological Term Annotations
Set type: biological term
Association: gene-biological term associations from literature-supported statements describing functions of genes
Measurement: association by literature curation

Genes (8):
- SYTL1 (synaptotagmin like 1)
- SYTL2 (synaptotagmin like 2)
- EXPH5 (exophilin 5)
- SYTL3 (synaptotagmin like 3)
- SYTL5 (synaptotagmin like 5)
- SYTL4 (synaptotagmin like 4)
- MLPH (melanophilin)
- MYRIP (myosin VIIA and Rab interacting protein)
